# Myb (mouse)

Organism: Mus musculus
Source: Enrichr library TRANSFAC and JASPAR PWMs
Set type: genes with a predicted binding motif of a transcription factor near the promoter
Resource: http://jaspar.genereg.net/html/DOWNLOAD/

Genes (1902):
S100a14, Rtkn, Gm10069, Ptgs1, Rps27rt, Kmt2e, Cox15, Micu3, Dis3l, Entpd6, Trpc5os, Brinp2, Fgf2, Slc16a8, Nme6, Alg9, Klra8, Gpank1, Smarca2, Rbm47, Ctu2, Reg3b, Prl8a9, Pmel, Tob2,
Arl2, Dctn6, Uba6, Vmn2r74, Zc3h11d, Atf7ip2, Ephb4, Cbx5, Dnd1, Apol9b, Myg1, Iftap, Smurf1, Nkain2, Ntng1, Jph3, Cd101, Rhox3g, Ncdn, Hsd17b11, Tnks, Tjp2, Trmu, Grb10, Napsa,
Ate1, Cog6, Cyp26b1, Gmfb, Etv1, Fgfr1op2, Safb, Fam186a, Slc35a2, Wdr75, Pdcd6, Stx3, Fkbp1b, Adprh, Fut4, Mir3474, Mindy4, Pcid2, Olig3, Scd3, Cxcl2, Krtap1-3, Cox7a2, Fads2, Kcnq2,
Mical3, Map2k5, Zfp957, Hormad1, Snx11, C2, Tektip1, Plekhg5, Psmb8, Rbsn, Pou2f2, Gpm6b, Gm2030, Bcl2l11, Tmem176b, Nlgn2, Calcr, Traf3, Cpt1a, Sesn1, Lnx1, Brk1, Gcsh, Mbtps1, Hdac8,
Cd180, Rpl28, Sec24c, Lpin3, Slc43a2, Obsl1, Sectm1a, Eaf2, Carm1, Scx, Atp5pd, Prtn3, Kdsr, Ncapd2, Ggnbp1, Dynlt1a, Gml, Or52ac1, Rassf7, Mad1l1, Magee1, Eda2r, Nab2, Xlr4c, Lamtor2,
Inava, Katnal2, Zfp280c, H2al1o, Rpe, Xaf1, Nup62, Hes7, Rbm46, Caprin1, Rbbp8, Pnpla3, Ash2l, Xlr3c, Setd4, Rcor1, Ipo13, Cdh11, Rundc3a, Cnot2, Pdia5, Eif3b, H1f10, Rapgef4, Zdhhc5,
Ston1, Cfap119, Otud7a, Dele1, Clcn6, Alkbh3, Slc12a9, Bean1, Gprc5a, Dio2, Rai14, Alg14, Gcnt2, Lmo2, Zbtb26, Phactr4, Ccnl2, Mrpl46, Hs6st2, Fam117b, Rgs14, Dok6, Ppwd1, Aktip, B3gnt4,
Fads6, Nol4l, Mat2a, Sema4a, Srrt, Ribc2, Mrpl51, Sdcbp, Efhb, Tmprss11a, Zfp664, Ermardl2, Ppargc1b, Entpd5, Mpdu1, Clhc1, Gbx2, Slc45a4, Gm2a, Hdac7, Tasp1, Morf4l1, Actr8, Ppme1, Pum1,
Fitm1, Chd4, Rfx4, Gpn2, Dzank1, Ehmt2, BC048502, Kmt2b, Chac1, Hgh1, Lima1, Necap2, Dus3l, Ppm1h, Tsr1, Pou2f1, Or7g34, Sdf4, Zfp809, Unk, Smpdl3b, Map4k5, Matcap2, Esco1, Lipc,
Cox18, Cd24a, Atf5, Slc38a6, Myh3, Fam76a, Wrap73, Rhox3e, Zfp248, Eif1a, Dpm2, Rtl8a, Tars1, Zfp605, Lpcat1, Gm16430, Prr11, Wasf3, Il18, Pcdha4b, H2-Q1, Ilrun, Ncoa1, Capn6, 1700010I14Rik,
Pgrmc1, Pgc, Rhox7a, Foxp1, Rangap1, Mrpl53, Lmod2, Hnrnph3, Dpy19l2, Ldlrad3, Pou3f2, Atp2b1, Cox6a1, Unc5d, Naglu, Ankrd34c, Ca12, Spata31g1, Gabarapl2, 1110059G10Rik, Haus1, Zfp446, Cdh3, Tns4, Amigo2,
Ccl28, G3bp1, Prss50, Shroom3, Clxn, Msh5, Hmg20a, Amer3, Mrpl32, Ush1c, Prlhr, Notum, Helq, Clec1b, Plcz1, Kat14, Nup85, Zfp719, Ldc1, Amot, Dync1h1, Znrf2, Gjc3, Ift38, 4831426I19RIK,
Abca7, Sult1c1, Scarf2, Ublcp1, Zfp319, Ints1, Map3k12, Ltbp2, Ctsw, Actr6, ADSS, Krt4, Phf7, Heatr1, Acer3, BC005537, Rasgrp3, Rwdd2a, Golim4, Phldb1, Frem1, Cryba1, Itga1, Lrrc4b, Cabp1,
Samd4, Trim17, Slc19a2, Lin7b, RHOX3B, Ccdc148, Mlc1, Lcn11, Trap1, Gm14819, Ndrg2, Rad17, Cdk2ap2, Nr1d2, Pced1b, Tmem106a, Cip2a, Nav2, Dlgap2, Pes1, Acot8, Siral2, Ap5b1, Eci3, Il31ra,
Sesn3, Camk2a, Plch1, Gstm2, Adamts13, Agps, Zbtb1, Dalrd3, Prl2c3, Ufm1, Ubxn6, Anxa4, Trim13, Snord116, Nop58, Ccdc47, Ugcg, Nup58, Utp14a, Git2, Tsen34, Mafg, Hus1, Kif15, Rgs8,
Grin2b, Thnsl2, Cisd2, Mettl21a, Ano3, Cmtr2, Gypc, C2cd3, Ddit3, Gm9376, Slc6a5, Dnah8, Ung, Faap20, Hnf1b, Fktn, Hnrnpab, Agpat1, Tsg101, Scamp3, Cdc23, Tpgs2, Pum2, Rcor2, Cpxm1,
Tmem45b, 1700003E16Rik, 2310030G06Rik, Vmn2r78, Cutc, Pigv, Mast3, Or2f1, Tagln2, Selp, Cetn2, Bub1b, Apoh, Nat10, Kcne3, Nexn, Pex3, Or6c8, Ccna1, Parp14, Rgs19, Myl4, Gm2012, Ssxb15, Erich2,
Emsy, Mettl8, Helz, Nfyc, Ndufb3, Lpxn, Gm4371, Tulp3, Polg, Dmrta2, Secisbp2, Txnrd1, Polr3k, Fam149a, Ntpcr, Surf4, Kpna4, Slc20a2, Erf, Arhgap15, Atxn2l, E030025P04Rik, Nsmce2, Capns2, Nipsnap1,
Rtl1, Repin1, Abcf3, Rtbdn, Ift70a2, Emc9, Wdr54, Dusp19, Nudt18, Fgf16, Mif4gd, Slc25a20, Sox9, Nrbp2, Gpr27, Palm, Shcbp1l, Iqgap2, Cox4i1, Ace2, Zgrf1, Ush1g, Hexa, Plin3, Myl6,
Cdk2ap1, Ankrd69, Mrps23, Xpnpep3, Trim37, Kars1, Fam98a, Psmb1, Dhx58, Uhrf1, Rnf166, Fkbp2, Fhod1, Cstf1, Adra2b, Ca10, Rsf1, Nvl, Alx3, Fah, Itpr1, Glis3, Ormdl2, Dpf1, Dcbld2,
Gss, Acat3, Camta2, BC055324, Rtn4ip1, Snhg14, Nod2, Scgn, Plcd4, Tmem163, Cldn7, Ppp3r1, Scpep1, Six5, Dlg5, Cand1, Ankrd7, Cox8c, Ptges3, Cdk2, Unc5a, Gad1, Pdzd2, Dennd10, Syt1,
Tedc1, Sirt7, Lmbrd2, Eaf1, Taf10, Bicd2, Wnt5b, Cbx1, Scn1b, Prelid1, Pole2, Prkag1, Slc26a5, Fgf3, Fbxo16, Ano1, Sgtb, Hs3st3a1, Lbh, Otud1, Tmem183a, Pold1, Pls1, Cyria, Shc3,
Xlr4a, Mir1949, Lrrc56, Zfp35, Ugt8a, Tmem121, Psmd5, Hmgxb4, Scg2, Erbb2, Or2t49, Pebp4, Zfp523, Btla, Tcf3, Tsc22d2, Fam167b, Ltk, Fgf4, Gabrr2, Ecm1, Selenoi, Osbpl9, Slc14a1, Atad5,
Jhy, Cacna1b, Rfc5, Agpat3, Trim45, Mideas, Msn, Mrps18c, Cyfip2, Ap2a1, Ahcy, Naip6, Emb, Lias, Dok1, Pak6, Zdhhc8, Cant1, Fhip2b, Nacad, Or13ae2, Ankzf1, Csnk2a1, Maoa, Zfp787,
Matk, Ccm2, Pmf1, Akap5, Nid2, Ppp1r13l, Fam187b, Bglap3, Naa50, Timm17b, Arhgap21, Cdk9, Airim, Rps27a, Majin, Tgoln1, Fgfrl1, Ca4, Tbp, Ankrd54, Tmed6, Pcdh17, Ifna16, Piezo2, Mbd6,
Dnah1, Barx1, Rps15a-ps6, Zfp943, Ssxb13, Fam169a, Myo19, Sec16a, Scrn1, Ccl22, Farp2, Adm2, Ostm1, Specc1l, Efnb3, Syt10, Rmi1, Hectd3, Cpsf4l, Arg1, Or9g3, Tatdn2, Clrn1, Pex6, Calm3,
Cavin3, Mapk12, Ccdc92, Actl6b, Smad4, Ttc7, Ap2b1, Pdxk, Snrpg, Ubl3, Pcdha2, 2410002F23Rik, Snrpd2, Uchl1, Ccdc106, Dgke, Bub3, Mapk8, Cpox, Hoxb2, Cd44, Aaas, Fgf6, Apobec4, Ranbp10,
Nfil3, Inip, Fam170a, Thap2, Txndc9, Adi1, Smc1b, Hspa2, Nkx2-4, Zzef1, Pou2af1, Ddx21, Fermt3, Adcy7, Mapre1, Golt1a, Alad, Ddias, Catsperg1, Ppp1r1c, Inpp5b, Pa2g4, Rn4.5s, Parp1, Ganab,
TCTE3, C8b, Agl, Slc5a5, Psen1, Sfn, Adgra2, Jam3, Gpbp1l1, Ankrd27, Hoxb8, Arrdc2, Gm7104, Vasn, Unc5c, Hap1, Cpd, Or2y15, Coq8b, Homez, Slc26a10, Spesp1, Mus81, Lhfpl5, Elob,
Nipal1, Calm2, Cnot6, Phkg1, Ube2q1, Ninj1, Tgoln2, Chrna4, Ak3, Bpi, Zdhhc16, Atp5mc1, C1qtnf5, Gtf2a1, Tafa2, Wdfy2, Tshb, Mrgprd, Col25a1, Limch1, Timcc, Mir1903, Cd59b, Tcf15, Rbfa,
Ctsg, Nos3, Spmip6, Rpl22l1, H13, Pdcd10, Ppp1r18, Incenp, Prpf39, Cep43, Hmga1b, Ednrb, Rsrp1, Magee2, AA960436, Tubb2b, Tiprl, Elfn2, Mcts2, Cldn2, Eno4, Rnaset2a, Ddx20, Polr3f, Ube2e2,
Comtd1, Dlx2, Slain2, Copz1, Lrguk, Phlpp1, Cbln1, Smad5, Wsb2, Fgf13, Ggct, Otoa, Zfp91, Cert1, Gm6900, Ccdc181, Puf60, Rfx2, Grin2d, Adh6a, Gm14632, Fxyd6, Prag1, Zfp39, Gm6121,
Timm9, L3mbtl2, Prrt4, Ccdc71, Jkampl, Pcdha11, Cep89, Ptpn9, Nr4a2, Itk, Rps6ka3, Gm5935, Zfp821, Vdac2, Gtpbp6, Pcdha10, Gm1993, Zfp707, Camkk2, Pih1d2, 6430550D23Rik, Churc1, Cd36, Gm10768, Atp2c2,
Or4d10b, Adam33, Tcfl5, Rnf149, Tomm22, Col18a1, Cyp2a5, Zfp689, Vmo1, Gm3336, Trpc1, Nt5el, AW555464, Eif3e, Eeig2, Ubash3a, Csk, Smim15, Mucl2, Pkm, BC030307, Magi1, Clec18a, Gsdma, Ncmap,
Lats2, Ybey, Or5ar1, Adcy2, Heatr6, Drd3, Dusp18, Cenpk, Tom1, Mbtd1, Ldhal6b, Atp13a1, Tspan18, Sec61g, Ypel5, Clec2m, Sdccag8, Magea14, Neurod1, Sgpp2, Ppan, Faap24, Cep112, Neurl4, Pomp,
Mdc1, Gdf2, Scarna3b, Ocel1, Carmil3, Cks2, Agtrap, Itih2, Celf2, Ube2t, Bora, Nol10, Vmn1r171, Clk2, Prdm4, Chn1, Hagh, Zbtb25, Tmem97, Mettl13, B3galt5, Rps10, Cd209g, Dazap1, Nkx2-1,
Rnf32, Kctd9, Pip4p2, Mc3r, Ino80, Tcf7l2, Dync1li2, Lpl, Coq2, Rbfox3, Crygs, Prr13, Pigz, Rfpl4b, Ocstamp, Rhot2, Cplx2, Pdyn, Col11a2, Pxdc1, Rexo5, Fbxl15, Nudt6, Pcdha4, Rab5if,
Ptges2, Trim36, Scd1, Lmntd2, Ttbk2, Mturn, Cflar, Igfbp7, Spata19, Lrrc73, Ppp1r11, Cox6b2, Rab23, Uqcrb, Myef2, Ankrd13a, Stpg4, Abi1, Gucy2c, Pla2g5, Zfp800, Glrx3, Cebpz, Pcgf2, Spg11,
Epop, Slc22a21, Cul4a, Myf5, Tagap, G2e3, Hmx1, Slc30a3, Ift81, Cacna1g, Gas7, Ercc6, Rad54b, Zkscan17, Ripply3, Cotl1, Ercc1, Zhx1, Tesk2, Bcl11b, Gm14744, Parp6, St8sia6, Sly, Nr6a1,
Cbln3, Tigd3, Lrrc71, Fignl1, Aamdc, Galnt1, Faah, Gbp6, Mcm7, Pias2, Brf1, Ctla4, Yipf5, Nrp1, Zbtb43, Vwa2, Hopx, Ebf1, Ndufs2, BY080835, Trp73, Bicdl2, Chmp7, Tpt1, Mfng,
Pitx1, Fuca1, Nsmce1, Cd5, Pxmp4, Med16, Tmem170, Trappc1, Stac, Prpf38b, Cops7b, Prl2c5, Snord116l1, Ep400, Tln1, Armc3, Olfml2a, Igfbp2, Trim41, Gm833, Or51b6, Ap3m2, Zfp382, Rfng, Gm11346,
Srpx, Zbtb14, Cimap3, Foxd3, Taf5, Tarbp2, Tmem178, Msto1, Ankrd40, Actl11, Clic5, Gripap1, Cxcl5, Capn10, Rbp7, Tbc1d24, Cox5b, Fgf5, Grpr, Ptma, Cd2ap, Dynlrb2, Strip2, Mapk14, Prc1,
Rnf17, Prpf4b, Ddr2, Vamp2, Syvn1, Xkr6, Zfp574, Otud6a, Nasp, Rpgr, Dmrt3, Nr0b2, Cfap298, Mmd, Nck1, Casp8ap2, Man1b1, Slc5a3, Gm10487, Tuba1b, Ttll9, Dock8, Ngfr, Spata17, Hmga2,
Lin54, Tekt2, Garin5a, Llgl1, Teddm2, Tmco1, Bbox1, Acap2, Ndufb11, Tcf19, Il15ra, 1810014F10RIK, Eed, Hnrnpul1, Cfap263, Crabp1, Gpr33, Crat, Pip4p1, Klf14, Xpo1, Gtf2i, Layn, Nipsnap3b, Drc10,
Arrdc1, Pdcl2, Gpc4, Rfk, Slc45a2, Derl1, Or1e1c, Rps3a1, Cox7a2l, Pou4f2, Nudt14, Pthlh, Def8, Pgbd1, Klra22, Usp8, Vmn2r14, Plxnc1, Rufy1, Nos1ap, Pdzd7, Psd2, Sh3bgrl, Wdpcp, Alpl,
Atp6v1a, Morf4l2, Cox6b1, Ankrd12, AI848100, Vmn1r78, Frrs1, Eda, Papola, Stag2, 2810408A11Rik, Tacr2, Zpld2, Mafb, Hrct1, Cbfa2t3, Slc22a17, Klhl41, Dpy19l1, Tsnaxip1, P2ry12, Dhx30, Adcy5, Cdca8, Nhp2,
Hoxa3, Stbd1, Zfp84, Gpr62, Trpm8, Scrg1, Max, Skint3, Drc11l, Ddx19b, Adgrg5, Papss2, Rpl3, Rras, Hey1, Usp6nl, Mzf1, Txndc2, Bank1, Mrap, Khnyn, Ngrn, Gm11992, Mrps10, Kmt2a,
Fdxr, Sft2d3, Dhrs11, Cpeb2, Entrep1, Lztfl1, Rpgrip1l, Cars2, Adamts20, Zp3, Trim66, Fgd1, Yeats4, Cdo1, Ndufaf3, Tdrd6, Vmn1r223, Ercc6l2, Crym, Angptl1, Ang3, Lrrc27, H2bc26, Stard7, Slc10a5, Cfap58,
Per1, Abca4, Ptgr1, Prss35, Dnah10, Ermardl1, Col4a2, Mab21l1, Grk6, Ssrp1, Prodh, Tbx15, Pin1rt1, Commd2, Eloc, Tiam1, Dnajc10, Nfatc2, Nolc1, Ulk4, Tfeb, Spint2, Gaa, Mageb3, Iqgap1,
Ptchd3, Pmp2, Prr7, Sult2a6, 4933427D06Rik, Gabrb3, Atg9a, Zfp575, Mrpl30, Fam149b, Ift122, Cdk14, Mfap2, Rinl, Kcnk9, 4921524J17Rik, Myo15a, Dync2h1, Zmynd19, Scg5, Trip11, Crbn, Tlr6, Filip1, Or10ak16,
Ogfod1, Senp2, Trmt10c, Pigu, Rprd2, TMEM28, Tbx6, Aldh18a1, Ch25h, Dsg1a, Zfp449, Txndc17, Hmga1, Nebl, Cfap47, St13, Vmn2r51, Rnf24, S100a13, C1galt1, Ptp4a1, Lrrc40, Ppp1r17, Mtx2, Suds3,
Nrbf2, Men1, Uhrf2, Atp12a, Os9, Tnpo1, Cacng6, Cmip, Agfg2, Pwwp2b, Adam3, Rpgrip1, Azgp1, Jak2, Sh2d5, Rilp, Cacnb2, Gucy1b1, Ppia, Fbxo46, Plagl1, Ppp3r2, Edc3, Ing3, Zfp874b,
Tmem120a, Gzmk, Crocc, Mrps22, Tmx4, Mrps6, Il2ra, Or2i1, Ap1m1, Zfp956, C1ql3, Zfp622, Pou2f3, Cd151, Cldn3, Naip1, Oxtr, 1700012B07Rik, Tbc1d9, Eml2, Zfp692, Mgat4d, Trim46, Cldn18, Prdx6,
Sntb2, Ube2j2, Acbd6, Nt5c2, Nr4a1, Cmklr1, Tcerg1l, Camsap1, Cinp, Vmn1r88, Fbxl2, Rabgap1, Arfgef3, Anln, Xkr8, Otop1, Hcn4, Tmem100, Pdcd4, Pabir2, Izumo1r, Acss2, Vmn1r205, Ksr2, Vamp3,
Med4, Cyth2, Mkrn2, Mars1, Oaz3, Arid4b, Wbp2nl, Sephs1, Sec61a2, Slc35f4, B4galnt2, Peg3, Cmpk1, Bicd1, Mettl3, Tmtc2, N4bp1, Ccdc116, Erp27, Gm10096, Poglut3, Gm10230, Zic2, Slc22a5, Rad54l,
Sugp2, Ubap1l, S1pr4, Rnf40, Brwd1, Zfp87, Pax2, Tkfc, Myo1c, Vmn1r197, Usp37, Trim28, Axin1, Lsm4, Saxo6, Tm9sf2, Yy1, Ropn1l, Rps27, Smc5, Snord116l2, Akt2, Psmb3, Mospd4, Gm10486,
Vwc2, Gm14525, Kcng3, Pkp1, Zfp26, Ddx41, Hras, Gclm, Cfdp1, Sec24b, Polb, Rcor3, Ppfia3, Lgmn, Fgd5, Osbpl3, Klhl5, Ca9, Slc14a2, Meak7, Hnrnpdl, Fstl4, Ccdc166, Dnaaf10, Ifi27,
Polr1has, Stx5a, Cnot8, Abcc8, Slc72a1, Cdc42ep3, Nop56, Stam, Cbx4, Nkd1, Gabarap, Cybb, Zfp960, Gpr17, Ccdc157, Mospd3, Glrx, Ano7, Lyar, Hoxa4, Camta1, Nrg1, Rbms3, Il1rap, Lin28a,
Gm5168, Cds1, Zbed4, Rimbp2, 4930526I15Rik, BC049730, Aggf1, Hand2, Eif2b5, Akr1b1, Pqbp1, Aqp1, Ric8a, Rnf144b, Plac9, Grem1, Bkgd, Vps13a, Snip1, Aqp5, Or6c5c, Crabp2, Ywhaq, Ccl1, BC051019,
Marchf7, Mfrp, Krabd3, Chrm2, Pom121l12, Cbx2, Hsf5, Gm10058, Bdp1, Ascc2, Mrpl20, Troap, Slc17a2, 1700102P08Rik, Col4a5, Rcsd1, Man2a1, Atrnl1, Opn1sw, Zcrb1, Gm14092, Rap1gap2, Polr1h, Dlx1, Gin1,
Asic1, Kcns2, Atp6v0a2, Prkag2, Gtpbp1, Ahdc1, Fbp2, Radil, Boll, Slc17a7, Endou, Ppm1g, Rsu1, Pabpn1, Gm4836, Bsx, Catspere2, Zyx, Rax, Nrros, LOC100039753, Nim1k, Cdk5rap2, Hgf, Stk11,
Frmd7, Tnfsf4, Skp1, Mycl, Adgrb3, Hmox1, Robo4, Ptpa, Chrna5, Slco3a1, Selenom, Gmfg, Cnot1, Rps6ka2, Olfm3, Ippk, Slc35d2, Sox3, Tmem107, Dpp6, Adamts7, Proser1, Or8b3, Glyr1, Gm4535,
Cbx3, Gm10488, Dennd1b, Acvrl1, Apex2, Tmem63b, Mylk2, Atxn3, Slx, Rwdd3, Pet117, Coq7, Plec, Nudt21, Mansc1, Pfkfb1, Fam243, Aadac, Arpc2, Slitrk3, Vegfb, Foxr1, Ern1, Tm4sf19, Synpo,
Gatb, AA415398, Ptrh1, Yars1, Ddi2, Gm5934, Nefm, Cavin4, Slc6a2, Gm5617, Nme5, Scyl1, Gm10147, Fzd6, Abcb8, Slc25a4, Nanog, Itgb5, Timeless, Atp5f1b, Slc35f5, Dnm3, Zmynd10, Banf1, Myo16,
Atrn, Tcp11x2, Esrra, Sox11, Krt35, Ndufa13, Ebi3, Lancl1, Syne1, Supt4a, Nags, Cyp2a4, Wwp1, Synm, Mitd1, Dab2ip, Degs1, Fmo4, Dnttip1, Commd4, Hnrnpk, Cyba, Med26, Ky, Sarnp,
Mrpl24, Pom121, Taf9, Mif, Spc24, Ccdc7b, Retreg1, Foxn4, Tagap1, Sclt1, Flot2, Dntt, Septin11, Gar1, Mgat3, Atxn2, Oser1, Bzw1, Rnaset2b, Eid2, H2-T5, Cplane1, Eea1, Retreg2, Slc46a1,
Vps16, Tex101, Tmem81, Gpa33, Peak1, Or2ak4, Nsdhl, Rps7, Med28, Cxxc5, Baiap2, Gli3, Cyren, Tomm34, Pigt, Phactr1, Src, Il4i1b, Bfsp1, Isyna1, Pex11b, Phf23, Eid3, Lama5, Gpr65,
Gsr, Sycp3, Tmed7, Kcnh6, Gml2, Mapre3, P3h4, Tnfrsf1a, Ttll11, Rxfp2, Ext2, Tspo, A4galt, Camp, Ttc7b, Cenpv, Caln1, Bbln, Usp3, St6galnac5, Zfp655, Ireb2, Kmt5c, Tchp, Taar7e,
Zfp14, Igfbp6, Kcnh4, Rhoj, Glp2r, E4f1, Dkc1, Kansl2, Hes2, Lbr, Irf2bpl, Sh2b3, Ttf1, Mrpl12, Kank3, Phf21a, Mamdc4, Lrrc74a, Krit1, Mgat1, Mogat1, Cx3cr1, Nudt17, Hoxd13, Uba1, Cry2,
Cd27, Pwp2, Gm12250, Cilk1, Cys1, Xlr4b, Nipbl, Vamp7, Nacc1, S100a1, Lhx1, Mylip, G6pc3, Cep164, Prrc2b, Serpinb3b, Cenpm, Rrp12, Brms1, Nop16, Vbp1, Trappc6a, Thrap3, Tbl2, Adk,
Lypla1, Gng4, Cuta, Cgnl1, Pex5, Depp1, Gm5169, Rnf139, Fech, Ttc16, Mir759, Or9a7, Zc2hc1a, Dmwd, Dmkn, Tmem192, Mdh1, Stra6, Gnmt, Tuba1a, Pamr1, Ntng2, Mmp16, Cbll1, Ccdc66,
Ttc8, Plpp3, Begain, Scube2, Mettl6, Fzr1, Sprtn, Alx4, Tm9sf4, Nifk, Gpr179, Tmem217, Gk, Vmn1r178, Mkrn2os, Zbtb7b, Med25, Rspo1, Ntn5, Spice1, Zfp687, Dnaja3, Hsbp1, Onecut3, Mcm2,
Il17rd, Rgs9, Dennd3, Pbx4, Cggbp1, Rab29, Mims1, Kansl1l, Ccar2, Il17c, Sycp1, Septin9, Tfap2b, Slc35c1, Timm22, Cyp2d26, Mix23, Gpr12, Frat2, Ift140, Tbpl1, Wbp1, Cimip1, Dclk1, Agbl4,
Sypl1, Hoxa1, Gm20554, Bub1, Tsc22d1, Rab11b, Prdm8, Eif5b, Bend7, Cep170, Rgs12, Hsd17b3, Pnma8b, Dnajc30, Rhox3f, A3galt2, Plscr1l1, Mapre2, Rrp15, Pbld2, Lin7c, Gse1, Vcam1, Col26a1, Sox1,
Pgm2l1, Hspe1, Vta1, Slc6a13, Fgfr1, NANOGPD, Zfp935, Zfp940, Pabpc1, Slc4a7, Dis3l2, Atp6v0e2, Ammecr1l, Adprs, Hoxc12, Tnn, Sox6, Lrrc23, Msrb2, Srsf11, Npm2, Bet1l, Ccdc7a, Synpr, Pgm3,
Stk33, Tef, Gnb5, Bcl10, Elmod2, Pde3b, Rs1, Psenen, Mtpn, Srebf1, Eif1ad, Brd4, Stat5b, Spaca4, Ssr1, Suz12, Brat1, Bahcc1, Pogz, Mc2r, 3110040N11Rik, Slc27a4, Matn1, Fez2, Brd1
